Organism: Danio rerio
Source: Alliance of Genome Resources disease annotations
Evidence codes: IEA electronic annotation

Associated genes (3):
- s100b (S100 calcium binding protein, beta (neural)): marker via orthology, IEA based on S100b (Rno)
- hcn2b (hyperpolarization activated cyclic nucleotide gated potassium and sodium channel 2b): marker via orthology, IEA based on Hcn2 (Rno)
- optn (optineurin): marker via orthology, IEA based on Optn (Rno)

Further genes annotated to more specific terms (2):
- ifng1 (interferon gamma 1)
- tlr4ba (toll-like receptor 4b, duplicate a)

Disease: dental pulp disease
A tooth disease located in dental pulp.
Identifier: DOID:5330
Synonyms: dental pulp diseases; dental pulp disorder; disorder of pulp of tooth; pulp disorder
Parent terms: is a tooth disease; is a connective tissue disease
Child terms with annotated genes: pulpitis (2)
